Bone
Mus musculus, miEAA, Published specific tissue precursor

microRNAs (207):
mmu-let-7f-2, mmu-let-7j, mmu-mir-103-1, mmu-mir-106a, mmu-mir-106b, mmu-mir-1190, mmu-mir-1198, mmu-mir-130b, mmu-mir-133c, mmu-mir-139, mmu-mir-142b, mmu-mir-144, mmu-mir-146b, mmu-mir-15a, mmu-mir-15b, mmu-mir-16-1, mmu-mir-16-2, mmu-mir-1668, mmu-mir-186, mmu-mir-18b, mmu-mir-1927, mmu-mir-1929, mmu-mir-1931, mmu-mir-1932, mmu-mir-1933,
mmu-mir-1934, mmu-mir-1936, mmu-mir-1945, mmu-mir-1950, mmu-mir-1951, mmu-mir-1953, mmu-mir-1955, mmu-mir-1958, mmu-mir-1961, mmu-mir-1962, mmu-mir-1964, mmu-mir-19b-2, mmu-mir-20b, mmu-mir-219a-1, mmu-mir-296, mmu-mir-297a-2, mmu-mir-298, mmu-mir-301a, mmu-mir-301b, mmu-mir-3058, mmu-mir-3066, mmu-mir-3067, mmu-mir-3075, mmu-mir-3076, mmu-mir-3079,
mmu-mir-3080, mmu-mir-3088, mmu-mir-3091, mmu-mir-30c-1, mmu-mir-3103, mmu-mir-3110, mmu-mir-339, mmu-mir-340, mmu-mir-343, mmu-mir-3473d, mmu-mir-3473g, mmu-mir-350, mmu-mir-351, mmu-mir-3569, mmu-mir-363, mmu-mir-374b, mmu-mir-3962, mmu-mir-3970, mmu-mir-421, mmu-mir-423, mmu-mir-450a-1, mmu-mir-450b, mmu-mir-466a, mmu-mir-467b, mmu-mir-467c,
mmu-mir-467d, mmu-mir-503, mmu-mir-505, mmu-mir-5099, mmu-mir-5100, mmu-mir-511, mmu-mir-5119, mmu-mir-5120, mmu-mir-5128, mmu-mir-5134, mmu-mir-5135, mmu-mir-5136, mmu-mir-542, mmu-mir-5618, mmu-mir-5619, mmu-mir-5622, mmu-mir-5624, mmu-mir-5626, mmu-mir-5627, mmu-mir-5710, mmu-mir-6236, mmu-mir-6240, mmu-mir-6399, mmu-mir-6407, mmu-mir-6418,
mmu-mir-6538, mmu-mir-6539, mmu-mir-669a-3, mmu-mir-669c, mmu-mir-669e, mmu-mir-669f, mmu-mir-669l, mmu-mir-669o, mmu-mir-6898, mmu-mir-6899, mmu-mir-6901, mmu-mir-6903, mmu-mir-6904, mmu-mir-6905, mmu-mir-6910, mmu-mir-6915, mmu-mir-6916, mmu-mir-6920, mmu-mir-6924, mmu-mir-6928, mmu-mir-6933, mmu-mir-6943, mmu-mir-6947, mmu-mir-6951, mmu-mir-6956,
mmu-mir-6957, mmu-mir-6960, mmu-mir-6961, mmu-mir-6963, mmu-mir-6965, mmu-mir-6973a, mmu-mir-6975, mmu-mir-6979, mmu-mir-6980, mmu-mir-6983, mmu-mir-6989, mmu-mir-6994, mmu-mir-6996, mmu-mir-6998, mmu-mir-7002, mmu-mir-7003, mmu-mir-7012, mmu-mir-7017, mmu-mir-702, mmu-mir-7023, mmu-mir-7024, mmu-mir-7026, mmu-mir-7028, mmu-mir-7029, mmu-mir-7030,
mmu-mir-7031, mmu-mir-7038, mmu-mir-7040, mmu-mir-7042, mmu-mir-7043, mmu-mir-7048, mmu-mir-7053, mmu-mir-7054, mmu-mir-7059, mmu-mir-7060, mmu-mir-7061, mmu-mir-7062, mmu-mir-7064, mmu-mir-7065, mmu-mir-7069, mmu-mir-7070, mmu-mir-7073, mmu-mir-7078, mmu-mir-7081, mmu-mir-7086, mmu-mir-7089, mmu-mir-7091, mmu-mir-7094-1, mmu-mir-7119, mmu-mir-713,
mmu-mir-717, mmu-mir-721, mmu-mir-7212, mmu-mir-7213, mmu-mir-7227, mmu-mir-744, mmu-mir-7578, mmu-mir-7647, mmu-mir-7655, mmu-mir-7661, mmu-mir-7663, mmu-mir-7671, mmu-mir-7678, mmu-mir-7680, mmu-mir-7681, mmu-mir-7682, mmu-mir-7683, mmu-mir-7687, mmu-mir-8090, mmu-mir-8094, mmu-mir-8096, mmu-mir-8100, mmu-mir-8102, mmu-mir-8103, mmu-mir-8105,
mmu-mir-8106, mmu-mir-8107, mmu-mir-8116, mmu-mir-8118, mmu-mir-875, mmu-mir-877, mmu-mir-92a-2
